Relations of Homo sapiens CFAP206 in curated interaction databases, through Pathway Commons

CFAP206 interacts with ADAMTSL4 (IntAct/BioGRID) [PMID 25416956, 32296183]; ANKRD55 (IntAct/BioGRID) [PMID 32296183]; APIP (IntAct/BioGRID) [PMID 25416956]; ATPAF2 (IntAct/BioGRID) [PMID 25910212]; BANP (IntAct/BioGRID) [PMID 25416956, 32296183]; BLZF1 (IntAct/BioGRID) [PMID 32296183]; C1orf94 (IntAct/BioGRID) [PMID 21516116, 25416956]; C9orf153 (IntAct/BioGRID) [PMID 32296183]; CCDC33 (BioGRID) [PMID 32296183]; CDX2 (IntAct/BioGRID) [PMID 32296183]; CEP57L1 (IntAct/BioGRID) [PMID 25416956]; CFP (IntAct/BioGRID) [PMID 32296183]; CPSF7 (IntAct/BioGRID) [PMID 32296183]; CRX (IntAct/BioGRID) [PMID 32296183]; CYSRT1 (IntAct/BioGRID) [PMID 32296183]; DISC1 (IntAct/BioGRID) [PMID 32296183]; EIF4ENIF1 (IntAct/BioGRID) [PMID 32296183]; GFAP (IntAct/BioGRID) [PMID 25416956]; GLYR1 (IntAct/BioGRID) [PMID 25416956]; GPRASP2 (IntAct/BioGRID) [PMID 21516116, 25416956, 32296183]; GSE1 (IntAct/BioGRID) [PMID 25416956]; HOMEZ (BioGRID) [PMID 32296183]; IHO1 (IntAct/BioGRID) [PMID 32296183]; IKZF3 (IntAct/BioGRID) [PMID 32296183]; KIAA1328 (IntAct/BioGRID) [PMID 32296183].
CFAP206 interacts with KLHL3 (BioGRID) [PMID 25416956]; KRT31 (IntAct/BioGRID) [PMID 25416956]; KRT34 (IntAct/BioGRID) [PMID 32296183]; KRT40 (IntAct/BioGRID) [PMID 25416956, 32296183]; KRT75 (IntAct/BioGRID) [PMID 32296183]; KRT76 (IntAct/BioGRID) [PMID 32296183]; KRTAP13-1 (BioGRID) [PMID 25416956]; KRTAP26-1 (IntAct/BioGRID) [PMID 32296183]; LZTS2 (IntAct/BioGRID) [PMID 25416956]; MAGED1 (IntAct/BioGRID) [PMID 32296183]; MDFI (IntAct/BioGRID/HPRD) [PMID 16189514]; MEOX2 (BioGRID) [PMID 32296183]; MIF4GD (IntAct/BioGRID) [PMID 32296183]; NME4 (IntAct/BioGRID) [PMID 32296183]; PIH1D2 (IntAct/BioGRID) [PMID 32296183]; PRDM16 (BioGRID) [PMID 32296183]; PSMA1 (IntAct/BioGRID) [PMID 32296183]; PSMC5 (IntAct/BioGRID) [PMID 32296183]; REL (IntAct/BioGRID) [PMID 32296183]; RNF138 (IntAct/BioGRID/HPRD) [PMID 16189514]; ROCK1 (IntAct/BioGRID) [PMID 25416956]; SAMD3 (IntAct/BioGRID) [PMID 25416956]; SAXO1 (IntAct/BioGRID) [PMID 32296183]; SORBS3 (IntAct/BioGRID) [PMID 32296183]; SOX30 (IntAct/BioGRID) [PMID 21516116, 25416956].
CFAP206 interacts with TADA2B (IntAct/BioGRID) [PMID 32296183]; TASOR2 (IntAct/BioGRID) [PMID 32296183]; TCF12 (IntAct/BioGRID) [PMID 25416956]; TEKT1 (IntAct/BioGRID) [PMID 32296183]; TFIP11 (IntAct/BioGRID) [PMID 25416956, 31515488]; TIMM17B (HPRD) [PMID 16189514]; TLE5 (IntAct/BioGRID) [PMID 25416956]; TMCC2 (IntAct/BioGRID) [PMID 25416956]; TP73 (BioGRID) [PMID 20308539]; TRIM27 (IntAct/BioGRID) [PMID 32296183]; TRIM54 (IntAct/BioGRID) [PMID 32296183]; UBXN11 (IntAct/BioGRID) [PMID 16189514, 25416956, 32296183]; USHBP1 (IntAct/BioGRID) [PMID 25416956]; VPS52 (IntAct/BioGRID) [PMID 32296183]; ZBTB32 (IntAct/BioGRID) [PMID 21516116]; ZNF511 (IntAct/BioGRID) [PMID 32296183].
CFAP206 is in a complex with CYB5D1 (IntAct) [PMID 14681455, 23993197, 25473808, 33852348, 34871179, 36355624 and 1 more]; DNAJB13 (IntAct) [PMID 14681455, 23993197, 25473808, 33852348, 34871179, 36355624 and 1 more]; DYDC1 (IntAct) [PMID 14681455, 23993197, 25473808, 33852348, 34871179, 36355624 and 1 more]; DYNLL2 (IntAct) [PMID 14681455, 23993197, 25473808, 33852348, 34871179, 36355624 and 1 more]; IQUB (IntAct) [PMID 14681455, 23993197, 25473808, 33852348, 34871179, 36355624 and 1 more]; NME5 (IntAct) [PMID 14681455, 23993197, 25473808, 33852348, 34871179, 36355624 and 1 more]; ROPN1L (IntAct) [PMID 14681455, 23993197, 25473808, 33852348, 34871179, 36355624 and 1 more]; RSPH1 (IntAct) [PMID 14681455, 23993197, 25473808, 33852348, 34871179, 36355624 and 1 more]; RSPH14 (IntAct) [PMID 14681455, 23993197, 25473808, 33852348, 34871179, 36355624 and 1 more]; RSPH3 (IntAct) [PMID 14681455, 23993197, 25473808, 33852348, 34871179, 36355624 and 1 more]; RSPH4A (IntAct) [PMID 14681455, 23993197, 25473808, 33852348, 34871179, 36417862]; RSPH6A (IntAct) [PMID 14681455, 23993197, 25473808, 33852348, 34871179, 36355624 and 1 more]; RSPH9 (IntAct) [PMID 14681455, 23993197, 25473808, 33852348, 34871179, 36355624 and 1 more].